Organism: Homo sapiens
Source: Gene Ontology annotations
Aspect: biological process
Evidence codes: IDA direct assay; IEA electronic annotation; IMP mutant phenotype; ISS sequence or structural similarity

Genes annotated directly (13):
- AGO2 (argonaute RISC catalytic component 2): involved in, ISS; IEA
- CNOT1 (CCR4-NOT transcription complex subunit 1): involved in, IMP PMID:21278420
- CNOT7 (CCR4-NOT transcription complex subunit 7): involved in, IMP PMID:21278420; IEA
- CPEB3 (cytoplasmic polyadenylation element binding protein 3): involved in, IDA PMID:21336257
- DHX36 (DEAH-box helicase 36): involved in, IMP PMID:14731398
- HELZ (helicase with zinc finger): involved in, IDA PMID:31570513
- PABPC1 (poly(A) binding protein cytoplasmic 1): involved in, ISS
- TNRC6B (trinucleotide repeat containing adaptor 6B): involved in, IMP PMID:19716330
- TNRC6C (trinucleotide repeat containing adaptor 6C): involved in, IDA PMID:21984185
- TOB1 (transducer of ERBB2, 1): involved in, IDA PMID:21336257
- ZFP36 (ZFP36 zinc finger CCCH-type): involved in, IDA PMID:12748283; ISS; IEA
- ZFP36L1 (ZFP36 like 1 zinc finger CCCH-type): involved in, ISS
- ZFP36L2 (ZFP36 like 2 zinc finger CCCH-type): involved in, ISS; IEA

GO term: positive regulation of nuclear-transcribed mRNA catabolic process, deadenylation-dependent decay
Any process that activates or increases the frequency, rate or extent of nuclear-transcribed mRNA catabolic process, deadenylation-dependent decay.
Identifier: GO:1900153
Synonyms: positive regulation of deadenylation-dependent mRNA decay; positive regulation of mRNA breakdown, deadenylation-dependent decay; positive regulation of mRNA catabolic process, deadenylation-dependent; positive regulation of mRNA catabolic process, deadenylylation-dependent; positive regulation of mRNA catabolism, deadenylation-dependent; positive regulation of mRNA catabolism, deadenylylation-dependent
Parent terms: is a positive regulation of mRNA catabolic process; is a regulation of nuclear-transcribed mRNA catabolic process, deadenylation-dependent decay
Regulates: positively regulates nuclear-transcribed mRNA catabolic process, deadenylation-dependent decay
